transcription initiation at RNA polymerase I promoter
Macaca mulatta, Gene Ontology annotations

A transcription initiation process that takes place at a RNA polymerase I gene promoter. Ribosomal RNAs (rRNA) genes are transcribed by RNA polymerase I.

Identifier: GO:0006361
Synonyms: transcription initiation from Pol I promoter; transcription initiation from RNA polymerase I promoter
Parent terms: is a DNA-templated transcription initiation; part of transcription by RNA polymerase I
Child terms with annotated genes: RNA polymerase I preinitiation complex assembly (4)
Aspect: biological process
Evidence codes: IBA biological aspect of ancestor; IEA electronic annotation

Genes annotated directly (2):
- CAVIN1 (caveolae associated protein 1): involved in, IBA; IEA
- RRN3 (RNA polymerase I transcription factor RRN3): involved in, IEA; IBA

Genes annotated directly: involved in, IEA (4):
TAF1, POLR1G, UBTF, POLR1E

Further genes annotated to more specific terms (2):
- TAF1B (TATA-box binding protein associated factor, RNA polymerase I subunit B)
- TAF1C (TATA-box binding protein associated factor, RNA polymerase I subunit C)
